Organism: Escherichia coli K-12
Source: Gene Ontology annotations
Aspect: molecular function
Evidence codes: IBA biological aspect of ancestor; IDA direct assay; IEA electronic annotation

Genes annotated directly (1):
- murF: enables, IDA PMID:16377691; IDA PMID:2186811; IEA; IBA

GO term: UDP-N-acetylmuramoyl-tripeptide-D-alanyl-D-alanine ligase activity
Catalysis of the reaction: UDP-N-acetylmuramoyl-L-alanyl-D-glutamyl-L-lysine + ATP + D-alanyl-D-alanine = phosphate + UDP-N-acetylmuramoyl-L-alanyl-D-glutamyl-L-lysyl-D-alanyl-D-alanine + ADP.
Identifier: GO:0047480
Synonyms: UDP-N-acetylmuramoylalanine-D-glutamyl-lysine-D-alanyl-D-alanine ligase activity; UDP-N-acetylmuramoylalanyl-tripeptide-D-alanyl-D-alanine ligase activity
Parent terms: is a acid-amino acid ligase activity
